IRX6 (iroquois homeobox 6)
Homo sapiens, ChEA3 tissue library, prostate

Content: genes co-expressed with the factor in samples of this tissue

Co-expressed genes (300):
EPX, PRTN3, ELANE, MPO, SOST, AHSP, CTSG, HBD, MS4A3, CLC, PRG3, PRG2, DIPK1C, PRSS57, AZU1, MMP8, IFITM5, HBM, CHAD, SP7, ALAS2, HBA2, HBA1, PHEX, CLEC11A,
CEBPE, DMP1, RNASE3, IGHV3-53, BPI, IGHV3-43, IGLV5-37, COL11A2, OMD, PGLYRP1, IGLL1, DOK5, KLF1, NEUROD6, IGHV3-71, WIF1, IGHV6-1, CDH15, IGHV1-69-2, IGLV4-60, PHOSPHO1, RNASE2, IGHV1-58, GDF10, IGKV3-15,
IGHV1-2, IGHV3-54, MEPE, PRSS35, COX6A2, IGHV3-21, IGKV2D-24, IGHV1-67, IGHV1-46, KRTAP22-1, RP11-1166P10.8, IGHV4-61, IGKV2D-40, IGHV1OR15-4, RP11-361C13.1, CH17-212P11.5, GRP, AC099799.1, RFC5P1, IGLJ3, IGHJ3, LRP4, ENPP2, IGHV3-7, IGKV3-7,
IGLVIV-65, IGHJ2, HSPB2, CIMIP2B, RP11-294C11.5, IGHV3-33, HEMGN, IGHV1OR15-9, TMEM119, GATA1, IGLV1-36, IGLV3-29, IGKJ3, FUT7, IGHV1-45, RP11-151M7.1, RBM22P12, IGHV3-19, CST7, CCN4, CFTRP2, PDGFD, CXCL12, IGHV1-69, HBB,
AGTR2, CYCSP53, SLC8A3, CH17-212P11.4, IGKV2-28, ENPP1, IGHV3-20, RP4-801G22.2, IGHJ5, NAPSB, IGHV2-5, EXOGP1, LSP1, RP11-415H23.4, TMEM114, IGKV3-11, ENPEP, LYNX1, CEACAM8, SLC4A1, DEFA1B, IGKV4-1, RP5-1168A5.1, CA1, CYGB,
IGHV3-63, APOE, TSPAN11, AC008984.6, FOXS1, WNT2, IGLV4-69, IGHV2-26, ELOBP3, ACP5, SCN4A, IGHV1-18, IGLV3-25, DEFA3, IGKV3-20, IGKV2-4, NCAM1, EXOC3L1, DLX5, ADAMTS10, IGLV3-1, FCN1, CD5L, IBSP, IGKJ4,
IGLV2-5, MYL4, IGHG4, IGLV2-14, MEGF10, IGHV3-30, CEACAM4, GYG2, RP11-616M22.9, IGHV3-13, PTPRD, PCDH20, IGHV3-11, CD4, RP11-812E19.9, IGHV4-34, SATB2, PGAM1P13, CH17-60O17.5, IGHV1OR15-2, FKBP10, FAM20A, AC018755.18, HLA-DQA2, C16orf96,
OR4K14, RP11-686D22.2, PIP5K1P2, IGHV2-70, IGHV4-55, DLX3, FBXL17, PRKD1, IGKV1-5, IGHV3-15, C1QTNF1, EEF1A2, SEMA6D, MMP9, THNSL2, FECH, FOLH1, PGF, IGHV3-23, LYZ, RP11-555K2.2, GRK1, GLOD5, SOX3, TRAK2,
RNF187, IGHV3-6, NCAM2, SEPTIN5, IGHV4-4, OR1D5, PLGRKT, TERF1P2, CNDP2, SERPINI1, VCAM1, PLEKHB1, CYCSP30, RAB26, STEAP1, IGHV3-66, SOX18, APLNR, ECH1, COLEC12, NRGN, PCK2, NFE2, GPC4, IVD,
ITGB3, LGR6, IGHV3-74, SRPX, IGHA1, CBS, GLYR1, ALOX15, IGHM, PSKH1, IGHV3-41, HTR2C, BEX3, RP11-267M23.5, SHROOM2P1, IGHV7-27, PEBP1, IGKV1-33, SERPINF1, RLN2, COPZ2, SQSTM1P1, MC4R, NALF2, GMFG,
GPRASP2, RP11-754I20.1, HEY2, RP11-989E6.1, WNT1, LDHD, IGLV3-10, IGLV3-19, HSPB2-C11orf52, RP4-590F24.1, SCARA3, DEFA4, RASSF3, SNX18P23, LPL, LCN9, PANX3, KCTD15, RPL39P34, RP11-350J20.9, TP53TG3F, BTF3P14, MLST8, IGLV1-44, IGKV1-39,
PCYOX1L, ADGRL1, KCNN2, AIG1, NKG7, AC233755.2, RP11-16F15.4, MRPS27, SPATA20, ARHGAP42P2, LRRC15, TLE6, IGLV3-12, RNF224, RP11-496I2.5, PCDHB10, IGHV4-31, RP11-1415C14.3, CCND3P1, SEPTIN4, CPNE3, TRAV8-1, PCOLCE, AC018865.5, SNRPN
